GO term: melanocyte differentiation
Species: Gallus gallus
Database: Gene Ontology annotations
Description: The process in which a relatively unspecialized cell acquires specialized features of a melanocyte.
Identifier: GO:0030318
Synonyms: melanocyte cell differentiation; melanophore differentiation
Parent terms: is a pigment cell differentiation
Aspect: biological process
Evidence codes: IBA biological aspect of ancestor; IEA electronic annotation

Genes annotated directly (3):
- LOC419080 (olfactory receptor 51G2-like): involved in, IEA
- KIT (KIT proto-oncogene, receptor tyrosine kinase): involved in, IEA
- ENPP1 (ectonucleotide pyrophosphatase/phosphodiesterase 1): involved in, IEA

Genes annotated directly: involved in, IBA (5):
- A0A8V0ZP65
- OCA2 (OCA2 melanosomal transmembrane protein)
- TYRP1 (tyrosinase related protein 1)
- MREG (melanoregulin)
- MITF (melanocyte inducing transcription factor)
